# NGFR -> AP-1/CEBPB/CREB/ELK/SRF/TP53 Signaling

Organism: Homo sapiens
Source: Enrichr library Elsevier Pathway Collection
Set type: genes taking part in a curated pathway
Resource: http://www.transgene.ru/disease-pathways/

Genes (34):
- MAP2K7 (mitogen-activated protein kinase kinase 7)
- MAPK10 (mitogen-activated protein kinase 10)
- CEBPB (CCAAT enhancer binding protein beta)
- SRF (serum response factor)
- RPS6KA5 (ribosomal protein S6 kinase A5)
- FOS (Fos proto-oncogene, AP-1 transcription factor subunit)
- MAPKAPK3 (MAPK activated protein kinase 3)
- TRAF6 (TNF receptor associated factor 6)
- CREB1 (cAMP responsive element binding protein 1)
- MAP2K1 (mitogen-activated protein kinase kinase 1)
- NGF (nerve growth factor)
- TRADD (TNFRSF1A associated via death domain)
- TP53 (tumor protein p53)
- MAP3K5 (mitogen-activated protein kinase kinase kinase 5)
- MAP2K6 (mitogen-activated protein kinase kinase 6)
- JUN (Jun proto-oncogene, AP-1 transcription factor subunit)
- MAP2K4 (mitogen-activated protein kinase kinase 4)
- MAPK8 (mitogen-activated protein kinase 8)
- BDNF (brain derived neurotrophic factor)
- MAPK9 (mitogen-activated protein kinase 9)
- MAP2K3 (mitogen-activated protein kinase kinase 3)
- MAPK1 (mitogen-activated protein kinase 1)
- NTF3 (neurotrophin 3)
- ELK1 (ETS transcription factor ELK1)
- TRAF2 (TNF receptor associated factor 2)
- NTF4 (neurotrophin 4)
- MAPK14 (mitogen-activated protein kinase 14)
- MAPKAPK2 (MAPK activated protein kinase 2)
- MAP3K1 (mitogen-activated protein kinase kinase kinase 1)
- NGFR (nerve growth factor receptor)
- MAP2K2 (mitogen-activated protein kinase kinase 2)
- MAP3K14 (mitogen-activated protein kinase kinase kinase 14)
- ELK4 (ETS transcription factor ELK4)
- MAPK3 (mitogen-activated protein kinase 3)
